N-acetyltransferase activity
Candidozyma auris, Gene Ontology annotations

Catalysis of the transfer of an acetyl group to a nitrogen atom on the acceptor molecule.

Identifier: GO:0008080
Parent terms: is a acetyltransferase activity
Child terms with annotated genes: protein N-acetyltransferase activity (6); azetidine-2-carboxylic acid acetyltransferase activity (1)
Aspect: molecular function
Evidence codes: IEA electronic annotation

Genes annotated directly: enables, IEA (12):
CJI97_002268, B9J08_005488, CJI97_000704, CJI97_002573, CJI97_005217, CJI97_002509, CJI97_005526, CJI97_001610, CJI97_000540, CJI97_002267, CJI97_005411, CJI97_001496

Further genes annotated to more specific terms (7):
- B9J08_000538
- B9J08_002076
- B9J08_002458
- B9J08_003814
- CJI97_002002
- GCN5 (histone acetyltransferase GCN5)
- RTT109 (H3 histone acetyltransferase RTT109)
